Organism: Homo sapiens
Source: Enrichr library Rare Diseases AutoRIF ARCHS4 Predictions
Set type: genes associated with a disease
Resource: https://amp.pharm.mssm.edu/geneshot/

Genes (200):
DIRAS2, ACSL6, PPP2R2C, RASGRF1, SNCB, CADM2, YWHAH, ATCAY, GABBR2, NMNAT2, GRIN2B, KCNS1, VAMP2, TAFA5, KCNC2, HPCA, CHRNB2, MAST1, B3GAT1, MAPK8IP1, FAIM2, ATP2B2, JPH3, PNMA8B, CHRM1,
TMOD2, CACNA1B, CACNG7, KCNJ4, MAPT, BRSK2, LONRF2, CPLX2, SYT11, NAPB, KCNC1, APLP1, GALNT17, MTURN, CASKIN1, TMEM59L, KIF1B, ADAM11, STMN3, CAMK2N1, NCDN, CHN1, TPPP, GABRA1, ENO2,
NPTXR, MAP2, SLC8A2, PIANP, GABBR1, AGAP1, CDK5R1, IDS, FAM163B, KIF5A, NSG2, PCLO, ARHGEF9, ELAVL3, KCNJ9, AK5, SPTBN4, CABP1, PEX5L, PTPN5, MCF2L, PDZD4, RAB3A, PSD, NFASC,
PALM, CA11, PRRT2, ADCY1, TMEM151B, SEZ6L2, STX1B, SNAP91, DCLK1, UNC5A, PACSIN1, HPCAL4, ASPNAT, SYP, PRKAR1B, RAB3C, CELF3, GDI1, APBA2, CEND1, APBB1, AGAP2, CALM1, RAPGEF4, KIAA0513,
ADAM22, NRXN2, CLIP3, DIRAS1, PAFAH1B1, ATP2B3, FAM131B, CPLX1, MPPED1, CALM3, CADM3, CCK, ADGRB2, SCN2B, TSPAN7, BRSK1, LGI3, TMEM151A, PHYHIP, LMTK3, RIMS3, SLC22A17, HECTD4, SYT7, CAMK2B,
OLFM1, DOCK3, C14orf132, CAMKV, KCNA2, CHD5, GRIN1, SLC17A7, NDRG4, SYN1, EPB41L1, OLFM2, KCNQ2, SRCIN1, CTNND2, SYN2, CDK5R2, DLG4, LYNX1, STXBP1, PNMA2, SNAP25, SCN3B, MYO5A, SLC6A17,
JPH4, SV2B, DLG2, SCN2A, RPH3A, SYT1, ADGRL1, RUNDC3A, PNMA8A, SULT4A1, SLC1A2, BSN, MAPK8IP2, SEPTIN3, SCN8A, PHF24, ARNT2, CAMK2A, SCAMP5, FBXL16, ATP1A3, ST8SIA3, APBA1, KCNT1, PREPL,
KIF3C, GNAO1, TMEM130, CREG2, SV2A, RP5-1187M17.10, GAS7, MAP1A, DNAJC6, GPRASP1, KIF1A, SCD5, NCAM1, RAB6B, RP3-403A15.5, NCS1, ATP9A, DLGAP1, NYAP1, DNM1, UNC13A, SLC12A5, VSNL1, KIF5C, ANK2

Set: Chromosome 15q trisomy
